# nephrotic syndrome type 18

Organism: Saccharomyces cerevisiae S288C
Source: Alliance of Genome Resources disease annotations
Evidence codes: IEA electronic annotation

A familial nephrotic syndrome that has material basis in by homozygous or compound heterozygous mutation in the NUP133 gene on chromosome 1q42.

Associated genes (1):
- NUP133 (Nup133p): implicated via orthology, IEA based on NUP133 (Hsa)

Identifier: DOID:0080393
Synonyms: NPHS18
Parent terms: is a autosomal recessive disease; is a familial nephrotic syndrome
